Organism: Mus musculus
Source: Enrichr library ENCODE TF ChIP-seq 2015
Set type: target genes near binding peaks of a transcription factor in ChIP experiments
Resource: http://genome.ucsc.edu/ENCODE/downloads.html

Genes (125):
Dipk2a, Vps37b, Smarcd1, Uba3, Ints1, Emc9, Mtres1, Kdm3b, Taldo1, Hnrnpul1, Numbl, Ubc, Rhot1, Loxl3, Wdr70, Ube2i, Prdx1, Tcp11l1, Tbxas1, Spta1, Ncbp3, Dok1, Eno1b, Tchp, Tspan5,
Abcb6, Smim8, Ddx46, AV051173, Baz1a, Api5, Or8b3b, Bach1, Cdc25c, Slc6a9, H2-DMa, Polr2j, Dnaja2, Arhgdib, Aldoa, Txn1, Rab12, Dnajc11, Atg101, Mrps2, Ankrd55, Aars2, BC055111, Chpf, Epb41,
Bola3, Neat1, Ralgapa1, Rnf166, Csnk2a2, Rbks, Keap1, Lrrc59, Babam2, Ftl1, Pir, Homer1, Rrp1, Kcnq1ot1, Nqo1, Trp53cor1, Tmem198, Mettl3, Tinf2, Mocos, Tedc2, 1700028I16Rik, Atp5if1, Aox1, Pierce1,
Brwd1, Sptbn4, Lekr1, Kdm1a, Cmtr1, Cxcl5, Bnip3, Ilrun, Dpp8, Srrd, Braf, Mipep, Eno1, Tbl3, Galnt11, Tmt1a, Defb8, Adrm1, Gsta3, Hps4, Ttc5, Esd, Ankrd46, Slc48a1, Xtbd1,
Chpf2, Gm17801, Fam227b, Treml4, Brd2, Ero1a, Fth1, Tex19.2, Wfdc16, Mirt1, Cops8, Pskh1, Ctu2, Pithd1, Spag4, Stoml1, Blvrb, Heca, Mmp19, Cyb5a, Mt3, Gins2, Napa, Fdxr, Gclm

Gene set: GABPA MEL cell line mm9
